RAD51 (RAD51 recombinase)
Homo sapiens, ChIP-Atlas target genes

Method: ChIP-seq peaks within 5 kb of the transcription start site, averaged over public experiments; at most 1,000 genes are listed

Genes ranked by mean peak score (43):
PAXBP1 SLC39A14 FRG2C FRG2 MTRNR2L1 MTRNR2L2 MSH3 DHFR MTRNR2L8 RGPD2 RGPD1 COL23A1 DUX4 KRTAP21-2 POLQ SPECC1L NGB EEF1A1 MAMDC2 MTRNR2L10 SKIDA1 MTRNR2L9 C1orf198 EMILIN2 OR10H4
CYP4F11 PMF1-BGLAP PMF1 PDE1C ELMOD1 FILIP1L CMSS1 SCML1 USP17L22 USP17L20 AMTN ADAP1 LGR6 OPRL1 LKAAEAR1 LOC102724652 CRYAA PCBP3
